STRADB (STE20 related adaptor beta)
Homo sapiens, KEA3, HIPPIE library

Content: binding partners from HIPPIE

Interacting proteins (16):
CAB39, CCT2, CCT3, CCT6B, CCT7, ELAVL1, GRB2, MAP3K7, NBEA, NEB, PIP4K2A, RPS6KA2, RPS6KA3, STK11, TRAF6, XIAP
